# increased fibroblast cell migration

Organism: Mus musculus
Source: Mouse Genome Informatics, Mammalian Phenotype annotations of single-gene genotypes

greater frequency of or more rapid fibroblast cell migration that is accomplished by extension and retraction of a fibroblast pseudopodium

Genes whose perturbation gives this phenotype (7):
- Arhgef7 (Rho guanine nucleotide exchange factor): Arhgef7<tm1Dprk>/Arhgef7<tm1Dprk> PMID:31402636
- Coro7 (coronin 7): Coro7<tm1a(EUCOMM)Hmgu>/Coro7<tm1a(EUCOMM)Hmgu> PMID:27143109
- Dlc1 (deleted in liver cancer 1): Dlc1<Gt(XE082)Byg>/Dlc1<Gt(XE082)Byg> PMID:20199662
- Tnf (tumor necrosis factor): Tnf<tm2Gkl>/Tnf<+> PMID:29618659
- Usp6nl (USP6 N-terminal like): Usp6nl<tm1.1Ppdf>/Usp6nl<tm1.1Ppdf> PMID:24239119
- Zfp451 (zinc finger protein 451): Zfp451<em1Ssli>/Zfp451<em1Ssli> PMID:38600524
- Zyx (zyxin): Zyx<tm1Mbk>/Zyx<tm1Mbk> PMID:16505170

Further genes annotated to more specific terms (1):
Pdgfra

Identifier: MP:0011709
Parent terms: is a abnormal fibroblast migration; is a increased cell migration
Child terms with annotated genes: increased fibroblast chemotaxis (2)
